Familial Visceral Myopathy
Homo sapiens, Rat Genome Database disease ontology annotations

Identifier: DOID:9002025
Parent terms: is a intestinal pseudo-obstruction
Child terms with annotated genes: megacystis-microcolon-intestinal hypoperistalsis syndrome (6); mitochondrial DNA depletion syndrome 8b (2); autosomal dominant familial visceral neuropathy (1); Visceral Myopathy 2 (1)
Evidence codes: EXP inferred from experiment

Genes annotated directly (1):
- ACTG2 (actin gamma 2, smooth muscle): EXP from CTD PMID:22960657

Further genes annotated to more specific terms (7):
TYMP, RRM2B, LMOD1, MYLK, MYH11, MYL9, CHRM3
